Compound: 5-Fluorocytosine
Species: Homo sapiens
Database: DSigDB
Evidence: text mining of abstracts

Genes named with it (9):
- DDR2 (discoidin domain receptor tyrosine kinase 2): PMID 21755953, 22099873, 24317390, 23018623, 23799574, 24873970
- HPD (4-hydroxyphenylpyruvate dioxygenase): PMID 21546157, 22562248, 23085230, 22892453, 24436117, 23302892
- IFNB1 (interferon beta 1): PMID 19893595, 19893595, 23202910, 23302892, 21868529, 24008363
- IL3 (interleukin 3): PMID 22159640, 23202910, 21868529, 24008363, 24305309, 24141111
- KIT (KIT proto-oncogene, receptor tyrosine kinase): PMID 22159640, 23202910, 21868529, 24008363, 24305309, 24141111
- SCN5A (sodium voltage-gated channel alpha subunit 5): PMID 23391716, 21769425, 24069522, 22790964, 23658244, 22426744
- SERPINF2 (serpin family F member 2): PMID 21976765, 24939684, 22935381, 22842602, 22399183, 23057291
- TCOF1 (treacle ribosome biogenesis factor 1): PMID 22009660, 22009660, 22333065, 20735209, 20735209
- UPRT (uracil phosphoribosyltransferase homolog): PMID 20038613, 23485727, 21394105, 24038033, 23223133, 21732344
